extrinsic component of plasma membrane (GO:0019897)
Rattus norvegicus, miEAA, GO Annotations indirect mature

microRNAs (1):
rno-miR-124-3p
